Organism: Homo sapiens
Source: GenCC gene-disease validity submissions

Genes (1):
- ANO3 (anoctamin 3): strong (autosomal dominant, Genomics England PanelApp); strong (autosomal dominant, Labcorp Genetics (formerly Invitae)) PMID:23200863 PMID:24151159; supportive (autosomal dominant, Orphanet) PMID:23200863; strong (autosomal dominant, G2P) PMID:23200863 PMID:33045406; 1 more

Disease: dystonia 24
Identifier: MONDO:0014019
